microRNA set: PC
Species: Homo sapiens
Database: miEAA, miRTarBase mature

microRNAs (2):
hsa-miR-125a-5p hsa-miR-335-5p
